Organism: Escherichia coli K-12
Source: Gene Ontology annotations
Aspect: molecular function
Evidence codes: IDA direct assay

Genes annotated directly (2):
- rihC (ribonucleoside hydrolase RihC): enables, IDA PMID:11027694
- xapA (xanthosine phosphorylase): enables, IDA PMID:15808857; IDA PMID:17151449; IDA PMID:3042752

GO term: inosine nucleosidase activity
Catalysis of the reaction: inosine + H2O = D-ribose + hypoxanthine.
Identifier: GO:0047724
Parent terms: is a purine nucleosidase activity
